PMC10363146-41598 2023 38681 MOESM1 ESM.pdf-435-PIP5K1A PIP5K1A
Homo sapiens, Enrichr library Rummagene kinases

Study: PMC10363146
Set type: gene sets mined from supplementary tables of open-access papers
Resource: https://rummagene.com/

Genes (26):
PCBP1, EXOSC10, LIPN, FPR3, FPR2, TTLL4, CALD1, POFUT4, COL12A1, C1S, MFSD11, MAT2A, DISC1, AJUBA, LINGO1, RFX3, ALDH18A1, STARD13, RIPK1, ARRDC3, ADGRE1, LRRC42, WDR26, MKNK1, TPM4,
TP53BP2
